ocular albinism
Homo sapiens, GenCC gene-disease validity submissions

Identifier: MONDO:0017304

Genes (1):
- GPR143 (G protein-coupled receptor 143): definitive (x-linked, G2P) PMID:7647783 PMID:8634705
